Relations of Homo sapiens MED25 in MSigDB transcription factor motif sets, through Pathway Commons

MED25 has its expression controlled by FOXA1; JUN; MIF; NRF1; RFX1.